microRNA set: BORCS5
Species: Homo sapiens
Database: miEAA, miRTarBase mature

microRNAs (37):
hsa-miR-10a-5p, hsa-miR-10b-5p, hsa-miR-1234-3p, hsa-miR-125a-3p, hsa-miR-1299, hsa-miR-1307-3p, hsa-miR-205-5p, hsa-miR-335-5p, hsa-miR-339-5p, hsa-miR-362-5p, hsa-miR-371a-5p, hsa-miR-371b-5p, hsa-miR-372-5p, hsa-miR-373-5p, hsa-miR-378a-5p, hsa-miR-3934-5p, hsa-miR-4421, hsa-miR-4474-3p, hsa-miR-4638-5p, hsa-miR-4725-5p, hsa-miR-4793-5p, hsa-miR-500b-5p, hsa-miR-5196-3p, hsa-miR-5699-3p, hsa-miR-6128,
hsa-miR-616-5p, hsa-miR-640, hsa-miR-6729-3p, hsa-miR-6777-3p, hsa-miR-6790-3p, hsa-miR-6793-3p, hsa-miR-6821-3p, hsa-miR-6870-3p, hsa-miR-7107-5p, hsa-miR-7108-5p, hsa-miR-764, hsa-miR-875-3p
